Transcription factor: TGIF2LX (TGFB induced factor homeobox 2 like X-linked)
Species: Homo sapiens
Database: ChEA3, ARCHS4 co-expression library
Content: the 300 genes whose expression follows the factor's most closely across public RNA-seq samples

Co-expressed genes (300):
ZPBP, IL36A, IL1RAPL2, SOHLH1, NME2P1, NOXRED1, TACR3, DAZ4, SPATA16, TIMD4, ZNF563, AIM2, LDHC, IL1R2, MAEL, GTF2A1L, DNAH8, MAGEA9B, MAP1LC3A, LHCGR, CEP350, CATSPERT, LYZL4, IL18R1, PDHA2,
DDX25, PPP1R2B, ATG16L1, SLC9B1P1, CYP21A1P, PTBP1, NOX4, IRAK4, LCA5L, UVRAG, CCDC70, LRGUK, SPAG17, DNAI4, PPP3R2, TSSK4, AURKC, TMEM247, ATG7, HIPK4, IL23A, SPACA1, DMRT1, TMEM89, HTATSF1P1,
TAF5, ZNRF4, RUNX3, PIWIL2, PDCL2P1, TUBA3E, RXFP2, FTH1P8, MS4A5, DYNLRB2, CASP1, GUSB, APOOP3, CCDC30, HMGB4, ASCL1, ERICH6B, NCF1B, IL18RAP, TEX38, IQUB, PIK3C3, ANKRD45, ZNF414, PIWIL1,
REC114, NKAPL, PPP4R3C, PIWIL3, TSACC, RUNX1, PCOTH, CYCSP43, HPRT1, CCER1, VN1R64P, SOX5P1, IFIT1, ZMYND12, DNAJB3P, CCDC110, PTBP2, ADCY10, SLC26A8, FAM177A1P1, RERGL, RIBC2, SPANXD, OR11K2P, OR4N2,
PPP1R2P5, OAZ3, NME5, CATSPERQ, SACK1C, ADAD1, IL1RAP, ACSF3, ARHGAP28, SPATS1, ACTRT3, ZSWIM2, TNPO1P2, CSMD1, CCDC28A-AS1, NLRP1, DDX4, MYO3B, DNAI1, GJA9, CETN1, ARAFP3, ARMC2, LRTM1, CD200R1L,
IL1R1, EVX1, HENMT1, CDKN3, TDRD6, TCP10L, BTG4, IL33R, CHRM2, RPL10L, TTC29, HOXD8, AMN1, BECN1, LRRC37A3, CCDC40, TSPY7P, H2AB1, KLF15, GKAP1, SLC2A14, OOSP2, CFAP58, CYCSP32, ACTL9,
PPID, GDF9, GGN, TUBB8P5, HMGB3P22, MTND2P20, SPANXN5, OR4M1, UTY, C1QTNF9B, FAHD2P1, TRIM77, MFAP3, ACCSL, OOEP, KRABD1, TROAP, TPD52L3, NLRP9, DNAH7, EBLN1, MYD88, ACTL8, EIF4A3P1, MTRF1,
MYC, RPS12P18, SAMD12, WEE2, TTLL13, KPNA7, OR8G5, SPACA4, TP53TG3D, MLF1, NLRP13, DCUN1D3, ZNF840P, GABRE, PAGE3, TUBB7P, IGSF11, NLRP4, OFD1P6Y, TOMM20P1, MRPS16P1, DNAH11, ERCC6, DRC2, MORF4L1P5,
BCL2L10, TEX15, TCP11, MARVELD3, NEK2, IQSEC1, CYCSP6, TUBB8P7, DNAI3, TOPAZ1, OR4K8P, RAD52, DPPA3, CT83, TP53TG3, TENT5D, CCDC172, GTSF1, SPANXA1, SPANXA2, TRIM77BP, ZP4, PTTG3P, DPPA3P2, WHRN,
CDIPTOSP, NAA11, TUBBP5, DPPA5, SAP18P3, ZC3H14, CFAP210, TUBB8P10, TUBB8P9, TUBB8B, ANKRD7, HNRNPA1P8, NCAPD2P1, DYDC1, FAM220A, IZUMO1R, FMR1, NLRP11, ABCC6P1, FIGLA, IQCH, BOD1, TUBA3GP, MEI1, MTND4P17,
ACTL7B, SUMO2P15, SSU72L3, GGPS1, HDGFL1, TCP10L3, ZAR1L, GK2, MAGEA1, MTND4LP10, GBE1, VDAC2P3, MTND2P38, RPS20P25, NEK2P2, MBD3L1, HSF2BP, HMGB3P31, MTHFD2P1, UQCRBP2, PCP4L1, SNX11, XRCC6P3, ERCC4, IGHEP1,
SYCE3, PABPC1P5, APOOP4, GTSF1L, ZP2, WDR93, ZC2HC1B, ANKHD1-EIF4EBP3, ERICH3, TATDN2, TUBB8P4, PAGE2, KDM4D, COX7B2, COBL, SPA17, TARS2P1, USP9YP29, SLC9B1P2, CCDC54, GEMIN5, PADI6, TPRXL, ACSM6, RBAK-RBAKDN
